Gene list: MP_ABNORMAL_LEFT_RIGHT_AXIS_PATTERNING
Species: Mus musculus
Database: MSigDB 2026.2.Mm, Mammalian Phenotype Ontology
Description: anomaly in the formation or development of the body or a specific organ of the body in relation to the left and right sides of the body or organ
Exact source: MP:0001706

Members (61):
Mgrn1, Alg5, Notch1, Noto, Map4k4, Zic3, Disp1, Ift172, Ift46, Clxn, Acvr2b, Wnt3a, Kif3b, Cited2, Rpgrip1l, Dact1, Tctn1, Dnah11, Mbd4, Dand5, Lrp6, Arl13b, Pitx2, Stil, Cep20,
Nodal, Kif3a, Nkx3-2, Nphp3, Pkd1l1, Pkd2, 2700049A03Rik, Pcsk6, Cers1, Smad5, Hira, Dnaaf11, Rfx3, Ift57, Hsp90b1, Ift122, Cimap3, Foxj1, Hes7, Itgb1, Lefty2, Cyp26a1, Sufu, Dync2h1, Dync2li1,
Smo, C2cd3, Mgat1, Pbx1, Cc2d2a, Pigq, Supt20, Pierce1, Ift88, Cfc1, Dnaaf2
